CNPY3
Homo sapiens, miEAA, miRTarBase mature

microRNAs (3):
hsa-miR-16-5p, hsa-miR-26b-5p, hsa-miR-346
